ZNF358 (Homo sapiens): relations recorded in curated interaction databases

ZNF358 interacts with EFEMP1 (IntAct/BioGRID) [PMID 28514442, 33961781]; FAM170A (IntAct/BioGRID) [PMID 26186194, 28514442, 33961781]; FBLN2 (BioGRID) [PMID 33961781]; FGF13 (BioGRID) [PMID 33961781]; KCTD17 (BioGRID) [PMID 33961781]; LTBP2 (BioGRID) [PMID 33961781]; MYCN (BioGRID) [PMID 35013218]; NOTCH2 (BioGRID) [PMID 33961781]; RPL17 (BioGRID) [PMID 33961781]; RPL23A (BioGRID) [PMID 33961781]; RPS10 (BioGRID) [PMID 33961781]; RPS3 (BioGRID) [PMID 33961781]; RPSA (IntAct/BioGRID) [PMID 26186194, 28514442, 33961781]; SRSF6 (BioGRID) [PMID 33961781]; VWCE (IntAct/BioGRID) [PMID 28514442, 33961781].